# Proteoglycan n-acetylglucosaminyltransferases (PGGLCNACT)

Organism: Drosophila melanogaster
Source: FlyBase gene groups

Members (3):
- botv (brother of tout-velu)
- sotv (sister of tout-velu)
- ttv (tout-velu)

Identifier: FBgg0001316
Parent terms: subgroup of N-acetylglucosaminyltransferases (GLCNACT)
